microRNA set: NAPEPLD
Species: Homo sapiens
Database: miEAA, miRTarBase mature

microRNAs (23):
hsa-miR-1-5p hsa-miR-100-3p hsa-miR-1229-3p hsa-miR-1256 hsa-miR-127-5p hsa-miR-143-3p hsa-miR-17-5p hsa-miR-193a-3p hsa-miR-193b-3p hsa-miR-3928-5p hsa-miR-4720-5p hsa-miR-4756-3p hsa-miR-4770 hsa-miR-4799-3p hsa-miR-485-3p hsa-miR-539-3p hsa-miR-5588-5p hsa-miR-6088 hsa-miR-6792-5p hsa-miR-6793-3p hsa-miR-6806-3p hsa-miR-7108-3p hsa-miR-892b
